# antiporter activity

Organism: Homo sapiens
Source: Gene Ontology annotations
Aspect: molecular function
Evidence codes: IBA biological aspect of ancestor; IDA direct assay; IEA electronic annotation; IMP mutant phenotype; ISS sequence or structural similarity; NAS non-traceable author statement; TAS traceable author statement

Enables the active transport of a solute across a membrane by a mechanism whereby two or more species are transported in opposite directions in a tightly coupled process not directly linked to a form of energy other than chemiosmotic energy. The reaction is: solute A(out) + solute B(in) = solute A(in) + solute B(out).

Genes annotated directly (17):
- CLCN3 (Cl-/H+ antiporter 3): enables, ISS
- CLCN4 (Cl-/H+ antiporter 4): enables, IMP PMID:23647072; IMP PMID:27550844; IDA PMID:28972156; TAS
- CLCN5 (Cl-/H+ antiporter 5): enables, TAS
- CLCN6 (Cl-/H+ antiporter 6): enables, TAS
- SLC19A1 (solute carrier family 19 member 1): enables, IDA PMID:22554803
- SLC1A5 (solute carrier family 1 member 5): enables, IDA PMID:23756778; IEA
- SLC22A6 (solute carrier family 22 member 6): enables, IDA PMID:9950961; IEA
- SLC25A15 (solute carrier family 25 member 15): enables, IDA PMID:12807890; IEA
- SLC35A1 (solute carrier family 35 member A1): enables, ISS; IEA
- SLC35D1 (solute carrier family 35 member D1): enables, IDA PMID:31423530; IBA
- SLC47A1 (solute carrier family 47 member 1): enables, IDA PMID:16330770; IDA PMID:17509534; IEA
- SLC47A2 (solute carrier family 47 member 2): enables, IDA PMID:16807400; IEA
- SLC6A4 (solute carrier family 6 member 4): enables, IDA PMID:27756841
- SLC7A5 (solute carrier family 7 member 5): enables, IDA PMID:11847106; IDA PMID:17896864; IEA
- SLC7A8 (solute carrier family 7 member 8): enables, IDA PMID:11847106
- SLC7A9 (solute carrier family 7 member 9): enables, IDA PMID:32494597
- UCP2 (uncoupling protein 2): enables, IDA PMID:24395786

Genes annotated directly: enables, IEA (20):
- SLC9C1 (solute carrier family 9 member C1)
- SLC9A6 (solute carrier family 9 member A6)
- SLC18A1 (solute carrier family 18 member A1)
- SLC22A8 (solute carrier family 22 member 8)
- SLC9A3 (solute carrier family 9 member A3)
- SLC9B1P1 (solute carrier family 9 member B1 pseudogene 1)
- SLC9A7 (solute carrier family 9 member A7)
- SLC9A1 (solute carrier family 9 member A1)
- SLC9C2 (solute carrier family 9 member C2 (putative))
- SLC9A8 (solute carrier family 9 member A8)
- SLC9A9 (solute carrier family 9 member A9)
- SLC9B2 (solute carrier family 9 member B2)
- SLC18A2 (solute carrier family 18 member A2)
- SLC9A5 (solute carrier family 9 member A5)
- SLC25A13 (solute carrier family 25 member 13)
- SLC9D1 (solute carrier family 9 member D1)
- SLC25A12 (solute carrier family 25 member 12)
- SLC9B1 (solute carrier family 9 member B1)
- SLC9A2 (solute carrier family 9 member A2)
- SLC9A4 (solute carrier family 9 member A4)

Genes annotated directly: enables, IBA (11):
SLC25A42 SLC35C1 SLC35D2 SLC35D3 SLC35D4 SLC35E1 SLC35E2A SLC35E2B SLC35E3 SLC35E4 SLC35H1

Complexes and other annotated entities (15):
- ZNT1 proton-coupled zinc antiporter homodimer: enables, IDA PMID:25657003
- ZNT1-ZNT2 proton-coupled zinc antiporter complex: enables, IDA PMID:25657003
- ZNT1-ZNT3 proton-coupled zinc antiporter complex: enables, NAS PMID:25657003
- ZNT1-ZNT4 proton-coupled zinc antiporter complex: enables, IDA PMID:25657003
- ZNT2 proton-coupled zinc antiporter homodimer: enables, IDA PMID:21289295
- ZNT2-ZNT10 proton-coupled zinc antiporter complex: enables, NAS PMID:26728129
- ZNT2-ZNT3 proton-coupled zinc antiporter complex: enables, IDA PMID:25657003
- ZNT2-ZNT4 proton-coupled zinc antiporter complex: enables, IDA PMID:25657003
- ZNT3 proton-coupled zinc antiporter homodimer: enables, IDA PMID:19521526
- ZNT3-ZNT10 proton-coupled zinc antiporter complex: enables, IDA PMID:26728129
- ZNT4 proton-coupled zinc antiporter homodimer: enables, IDA PMID:23368743
- ZNT4-ZNT10 proton-coupled zinc antiporter complex: enables, NAS PMID:26728129
- ZNT5-ZNT6 proton-coupled zinc antiporter complex: enables, IDA PMID:19759014
- ZNT7 proton-coupled zinc antiporter complex: enables, NAS PMID:37553324
- ZNT8 proton-coupled zinc antiporter homodimer: enables, IDA PMID:32723473

Further genes annotated to more specific terms (72):
- CHP1 (calcineurin like EF-hand protein 1)
- CLCN7 (Cl-/H+ antiporter 7)
- GHITM (growth hormone inducible transmembrane protein)
- LETM1 (leucine zipper and EF-hand containing transmembrane protein 1)
- SLC11A1 (solute carrier family 11 member 1)
- SLC17A6 (solute carrier family 17 member 6)
- SLC17A7 (solute carrier family 17 member 7)
- SLC18A3 (solute carrier family 18 member A3)
- SLC18B1 (solute carrier family 18 member B1)
- SLC22A11 (solute carrier family 22 member 11)
- SLC24A1 (solute carrier family 24 member 1)
- SLC24A2 (solute carrier family 24 member 2)
- SLC24A3 (solute carrier family 24 member 3)
- SLC24A4 (solute carrier family 24 member 4)
- SLC24A5 (solute carrier family 24 member 5)
- SLC25A1 (solute carrier family 25 member 1)
- SLC25A11 (solute carrier family 25 member 11)
- SLC25A14 (solute carrier family 25 member 14)
- SLC25A20 (solute carrier family 25 member 20)
- SLC25A23 (solute carrier family 25 member 23)
- SLC25A24 (solute carrier family 25 member 24)
- SLC25A25 (solute carrier family 25 member 25)
- SLC25A26 (solute carrier family 25 member 26)
- SLC25A29 (solute carrier family 25 member 29)
- SLC25A30 (solute carrier family 25 member 30)
- SLC25A31 (solute carrier family 25 member 31)
- SLC25A4 (solute carrier family 25 member 4)
- SLC25A41 (solute carrier family 25 member 41)
- SLC25A5 (solute carrier family 25 member 5)
- SLC25A6 (solute carrier family 25 member 6)
- SLC26A1 (solute carrier family 26 member 1)
- SLC26A11 (solute carrier family 26 member 11)
- SLC26A2 (solute carrier family 26 member 2)
- SLC26A3 (solute carrier family 26 member 3)
- SLC26A4 (solute carrier family 26 member 4)
- SLC26A5 (solute carrier family 26 member 5)
- SLC26A6 (solute carrier family 26 member 6)
- SLC26A7 (solute carrier family 26 member 7)
- SLC26A8 (solute carrier family 26 member 8)
- SLC26A9 (solute carrier family 26 member 9)
- SLC30A1 (solute carrier family 30 member 1)
- SLC30A10 (solute carrier family 30 member 10)
- SLC30A2 (solute carrier family 30 member 2)
- SLC30A5 (solute carrier family 30 member 5)
- SLC30A8 (solute carrier family 30 member 8)
- SLC30A9 (solute carrier family 30 member 9)
- SLC32A1 (solute carrier family 32 member 1)
- SLC35B1 (solute carrier family 35 member B1)
- SLC37A1 (solute carrier family 37 member 1)
- SLC37A2 (solute carrier family 37 member 2)
- SLC37A4 (solute carrier family 37 member 4)
- SLC38A3 (solute carrier family 38 member 3)
- SLC38A5 (solute carrier family 38 member 5)
- SLC41A1 (solute carrier family 41 member 1)
- SLC41A3 (solute carrier family 41 member 3)
- SLC4A1 (solute carrier family 4 member 1 (Diego blood group))
- SLC4A10 (solute carrier family 4 member 10)
- SLC4A11 (solute carrier family 4 member 11)
- SLC4A2 (solute carrier family 4 member 2)
- SLC4A3 (solute carrier family 4 member 3)
- SLC4A4 (solute carrier family 4 member 4)
- SLC4A5 (solute carrier family 4 member 5)
- SLC4A7 (solute carrier family 4 member 7)
- SLC4A8 (solute carrier family 4 member 8)
- SLC4A9 (solute carrier family 4 member 9)
- SLC7A11 (solute carrier family 7 member 11)
- SLC7A6 (solute carrier family 7 member 6)
- SLC8A1 (solute carrier family 8 member A1)
- SLC8A2 (solute carrier family 8 member A2)
- SLC8A3 (solute carrier family 8 member A3)
- SLC8B1 (solute carrier family 8 member B1)
- TMEM65 (transmembrane protein 65)

Identifier: GO:0015297
Synonyms: countertransporter activity; exchange transporter activity; solute:solute antiporter activity
Parent terms: is a secondary active transmembrane transporter activity
Child terms with annotated genes: acetylcholine:proton antiporter activity (1); solute:inorganic anion antiporter activity (34); ATP:ADP antiporter activity (6); carnitine:O-acyl-L-carnitine antiporter activity (1); folate:monoatomic anion antiporter activity (1); monoamine:proton antiporter activity (4); polyamine:proton antiporter activity (1); cystine:glutamate antiporter activity (1); oxoglutarate:malate antiporter activity (1); citrate:succinate antiporter activity (1); arginine:ornithine antiporter activity (2); azole:proton antiporter activity (1); L-lysine:L-arginine antiporter activity (3); metal cation:monoatomic cation antiporter activity (43); bicarbonate:monoatomic anion antiporter activity (16); amino acid:monoatomic cation antiporter activity (5); polyspecific organic cation:proton antiporter activity (2); S-adenosyl-L-methionine:S-adenosyl-L-homocysteine antiporter activity (1); broad specificity neutral L-amino acid:basic L-amino acid antiporter activity (1)
